microRNA set: cryptosporidiosis
Species: Mus musculus
Database: miEAA, MNDR mature

microRNAs (1):
mmu-miR-21a-5p
